Set: TG(18:4(6Z,9Z,12Z,15Z)/22:0/20:4(8Z,11Z,14Z,17Z))
Species: Homo sapiens
Database: Harmonizome dataset HMDB Metabolites of Enzymes
Link: http://www.hmdb.ca/metabolites/HMDB55388
Set type: metabolite
Association: protein-metabolite associations by manual literature curation
Measurement: association by literature curation

Genes (34):
CPT1B, PNLIPRP1, SLC27A1, CES1, LIPA, PNPLA4, LIPC, LIPE, MGLL, MOGAT1, APOB, APOE, APOA4, PLB1, PNLIPRP2, CETP, LIPF, CPT1A, CEL, MTTP, LIPG, PNPLA3, DGAT2, MOGAT3, APOC3,
DGAT1, APOA1, PNLIP, CPT2, APOA5, MOGAT2, CD36, LPL, P4HB
